Organism: Rattus norvegicus
Source: Rat Genome Database, Mammalian Phenotype annotations

Genes whose perturbation gives this phenotype (4):
- Avp (arginine vasopressin): PMID:10919858
- Col4a5 (collagen type IV alpha 5 chain): PMID:34675305
- Ctns (cystinosin, lysosomal cystine transporter): PMID:35695380
- Mc4r (melanocortin 4 receptor): PMID:24400148

Phenotype: polyuria
increased volume of urine produced and excreted
Identifier: MP:0001762
Synonyms: diuresis; increased urine output; increased urine volume
Parent terms: is a abnormal urination
